Gene list: Hailey-Hailey disease
Species: Homo sapiens
Database: Enrichr library Rare Diseases AutoRIF ARCHS4 Predictions
Set type: genes associated with a disease
Resource: https://amp.pharm.mssm.edu/geneshot/

Genes (200):
ARHGEF18, ZNF865, GRN, SRRM2, FYCO1, DNASE1L1, WNK1, PITPNM1, SEC16A, TBC1D9B, EHBP1L1, PRKCD, STK40, TMEM164, STAT6, GBF1, DNAJC5, SEPTIN9, MEF2D, ATG2A, FAM120A, RAB5B, NOTCH2, KLF13, SLC38A10,
FBRS, ANAPC2, NBEAL2, ISY1-RAB43, JUP, FLII, PCNX3, STRN, AHNAK, MYO18A, CLUH, ATP2A2, ESYT2, MYO9B, MAPKAPK2, ZSWIM8, GRINA, TRIP12, PPTC7, MOGS, KHNYN, FOXO4, CAST, CNOT12, MAN2B1,
H6PD, SLC12A7, BLTP2, MVP, ITPKC, TMEM63B, PNPLA6, TGOLN2, MAFK, MFN2, ACADVL, CAMTA2, PICALM, GNB2, CAPN1, MINK1, PLXNB2, ARHGEF11, TCIRG1, SVIL, PACS1, ZNF592, TNIP1, HIPK3, GNAI2,
SBNO2, KDM5C, NDST1, ANO6, MARK2, BCL3, AP5B1, FAM53B, ARHGAP27, ILRUN, MGAT1, KIF13A, NUCB1, OGFR, INTS1, ESRRA, KCNQ1, SH3BP5L, TNFRSF1A, APH1A, TRIM25, UNC93B1, IFFO2, IGF2R, INPPL1,
CAPNS1, PPARD, TYK2, ARFGEF2, RXRA, CLCN7, DLST, RPS6KA4, TMEM127, UPF1, PIEZO1, STIM1, TMEM259, TEP1, RAPGEF1, TRAPPC10, ZDHHC5, ANXA11, GAA, NOP9, NFE2L1, CHMP4B, PHRF1, ELF4, KIF1C,
PXN, PACSIN2, CTDSP1, ADAM15, HTT, MLLT6, WDR1, LRP10, USF2, AKT1, PPP1R12C, MGAT4B, TOM1L2, GRK2, CALCOCO1, UBR4, TAOK2, ARAP1, WDR81, IL13RA1, SUN2, MYH9, LASP1, ALS2CL, ZNF710,
FOSL2, CDC42BPB, SLC41A1, CTDSP2, DNM2, BCL9L, TPCN1, TLN1, TMBIM1, INF2, SDF4, KDM2A, ARHGEF2, SBF1, ERF, VPS13D, USP19, PLEKHM2, PPP1R9B, GPR107, SIRPA, TOM1, WDTC1, ATXN7L3, GAK,
PRKACA, PPP6R1, STAT3, SH3BP1, SUPT6H, RAB35, PBX2, SLC12A4, SMG5, AGPAT3, MAP3K3, EML3, NCOR2, NUMA1, OGDH, TGFB1, SMCR8, PERP, CHPF2, TBC1D2B, CIC, LIMK2, LAMP1, FURIN, VASP
